Structure: medulla intrinsic neuron ChaMinew1
Species: Drosophila melanogaster
Database: Alliance of Genome Resources curated wild-type expression
Description: Medulla intrinsic neuron which projects along one medulla column without forming many lateral branches until it reaches layers M9 and M10, where it arborizes extensively. It is a cholinergic neuron (Varija Raghu et al., 2011).
Identifier: FBbt:00110083
Synonyms: ChaMinew1; medullary intrinsic neuron ChaMinew1
Parent terms: is a medulla intrinsic columnar neuron; is a adult cholinergic neuron

Genes expressed here (1):
- ChAT (Choline acetyltransferase): (adult stage, in situ reporter) PMID:21120933
